# cand1

Organism: Homo sapiens
Source: Harmonizome dataset GeneRIF Biological Term Annotations
Set type: biological term
Association: gene-biological term associations from literature-supported statements describing functions of genes
Measurement: association by literature curation

cullin-associated and neddylation-dissociated 1.  (NCBI Entrez Gene Database, 55832)

Genes (9):
- CAND1 (cullin associated and neddylation dissociated 1)
- COMMD1 (copper metabolism domain containing 1)
- CUL1 (cullin 1)
- DCUN1D1 (defective in cullin neddylation 1 domain containing 1)
- NEDD8 (NEDD8 ubiquitin like modifier)
- PLK4 (polo like kinase 4)
- RBX1 (ring-box 1)
- SKP2 (S-phase kinase associated protein 2)
- UBE2M (ubiquitin conjugating enzyme E2 M)
